Organism: Homo sapiens
Source: Harmonizome dataset ENCODE Transcription Factor Binding Site Profiles (part 2 of 2)
Set type: transcription factor binding site profile
Association: gene-transcription factor binding site profile associations by binding of transcription factor near transcription start site of gene in cell line
Measurement: transcription factor DNA-binding by ChIP-seq

Genes, continued:
HARS2 USP28 SUZ12 TK1 KIF22 PCBP1-AS1 CLASP1 GSTA4 SNRPD3 TFB2M STAG3L4 NDUFB10 UGP2 GMCL1 LSM7 SETD4 SNORA44 HMGN1 TFB1M TIGD1 THAP9 GYPB MPP1 UBQLN1 SLC45A4
MIR4252 DIPK2A ASF1A PPM1F LIMS1 SNAR-A1 RRBP1 TMEM126A LOC145783 HMBOX1 MRPL12 CPXM1 SNORD75 FAM138C EMG1 ARFIP2 ZNF446 PJVK RPS16 PARK7 SKP1 LARP4 NUDT7 HBG2 POU2F1
BAGE4 PYCR1 MIR423 DNAJC10 TAF2 COG4 ITGA2B MIR4716 SDCCAG8 KCNC3 ADARB1 WDR83OS DPY19L4 CKS2 TFPI H4C12 APPL1 HEMGN LTBR RPL34 MAP3K3 KIR3DL2 IK CFLAR ZSCAN26
ISL2 ZNF524 TMUB2 TOMM5 SRP54 POLR1A RPS15A PFDN1 TIMMDC1 XRCC5 SLC25A51 LOC100289230 CS SNORD47 INHBE PITHD1 YBX1 NUP35 E2F2 MAP4 KCTD10 MTHFD1L NUP98 FBXO11 SNORD95
DDX21 URB1-DT DDX6 TUT4 GUSBP15 MALAT1 PPOX ACVRL1 GBA1 EIF4E SLC35A4 HES4 HIC2 HDAC5 ACSM4 SH3GL3 IPMK SRD5A3 FLJ13224 RELL1 GADD45B RPS2 EAF1 RALB SNORD74
STAG3L1 SUMF2 SNAR-A6 ARID3B ZNF787 DNAJC11 MIR550A1 MRPL4 GALNT7 CCDC57 RPS27L ZNF598 ABCB9 ARL6IP1 MMADHC TRAPPC6A SLC19A2 STAT5B MEMO1 B2M ZFX KLHL15 DNAJA3 TRMT2A PGRMC1
BCOR PMS2P1 USP45 THEM4 GDE1 SNORD12C DDX55 COP1 ATP11B VRK2 SNORA70G PPIH NGRN PPCDC RHOQ H4C5 MAPKAPK5 WDR20 CCDC18 PRDX4 MRPL44 SPRYD4 RWDD4 PNPLA6 REV1
ULBP1 PRR13 TUBB1 NEAT1 MTHFR LASP1 LRPPRC YEATS4 NPAT OR4F16 CENPL ETFDH NCOA7 PLTP TMEM242 CUTA HNRNPH3 C21orf58 SUGCT BLOC1S3 DKC1 EIF2B1 TMCO6 TMEM128 SAT1
TGOLN2 POU2F3 PPA1 YIF1B MPV17 STIM2 CNBP TIPE1 MMUT CD55 ZNF518A CD2BP2 RING1 PRDM10 ATG16L2 RBM14-RBM4 RPS6KA3 MTCH1 PKHD1L1 VPS26B SPRY2 TSPOAP1 ZNF398 H3C14 EOLA1
ZNF397 ANXA2 CAB39 SNRPD1 EP300 PCMT1 MKRN2 ARRDC3 KRT10-AS1 STAR MIR663A ATAD2 KANSL3 RGS5 KAT2B CSE1L MIR202 TMEM179B C1orf74 MRPS15 GUSBP4 GULP1 APIP GCSAML ATAD3A
FASTKD4 COX18 DBF4 CBX3P2 YBX3 MS4A6A NAT10 TLCD1 TRMT10C RAB18 POLR2A NARS1 OR52A5 BRAF HHEX NDUFB9 WASHC2A MIR3191 LYPLA2 NUCKS1 RNF123 USP32 TNIK KAT8 H2BC26
SNORA7A HYOU1 ABHD5 PPP1R15B FOXG1 TMBIM4 ADGRF3 NIPBL YBEY TUBB6 CHD2 UTP6 SAE1 GOLPH3 HCG11 CCT5 TRAPPC12 PAIP2 CSTF1 POFUT1 TRIM6 EIF4A3 MAN2C1 CD68 EXOG
RPL11 SACM1L ZNRD2 VPS72 LINC00273 ANLN UBAP2L GSK3B IER5 ODC1 SDHAF1 ZEB2-AS1 XRCC4 TROAP SSBP1 PCYT2 ACD AHCTF1 LRRC8B PCYT1A ARID2 IQSEC3 AGBL5 UBE2J1 NCDN
DNAJC16 PDLIM5 WDR44 KEL APOBEC3F ZFAND1 SMG9 KMT2A ZNF587 EFCAB7 HOXB4 FBXO28 ZNF254 PRAM1 NEK1 DAP CCDC9 DDHD2 SNORD87 SNORA16A RTL10 MED13 CPNE1 HNRNPA2B1 GPR153
DAZAP2 C5AR2 LAMTOR4 ARCN1 OSBPL8 NDUFB11 GATA6 METAP2 RNF6 COMMD2 RNF217 PHIP ECE2 ZFP36 FMC1 UQCC2 GUK1 ZNF670 MRPL1 ZBTB37 BPGM RPS20 ABLIM2 MOGS RPL7L1
DTYMK H1-3 TOMM6 ODAD4 PARN COPS3 SCN9A KPNB1 SLC20A2 SYCN CMAS DNMT3B CRIP1 TOB1 ADGRE3 CUL7 MIR92A1 GNB3 SYDE2 DOLPP1 XPO5 NSMCE2 LOC100132356 PCIF1 TCEAL8
ANO6 IRF2BP2 TP53BP1 GBE1 PDRG1 HBA2 ZNF146 SNORD24 RIMOC1 ACAP3 ALG3 TMSB4X RIPOR3 MED15 MRPL39 ATP5F1B PCBP1 C4orf33 NUDT4B NCOA5 RAB3GAP2 NOB1 HMGA1 ABRAXAS1 UNC13D
TFAP4 CDC5L MRPL27 LONP1 BIRC2 SREK1 EXOSC8 SIRT1 INTS5 SMIM19 ZFPM1 SNORA10 MIR3153 C9orf163 ZC3H6 BTD SNORA13 NSRP1 SLC25A5-AS1 LOC100506083 ICAM4 DALRD3 ZNRF1 CDKL4 YOD1
CCDC47 STX3 LOC643201 SNORA48 MRPL42 ABCB8 UBA52 H3C7 FAM138F SNORD46 H2BC9 USP12 ACSF3 SCAF8 SLC25A28 P4HA1 MCCD1 CDK6 HSPA4 POMZP3 ZNF552 ACAT1 GNL3L RBM39 B4GALT3
COX7A2 CHMP4A LOC643770 JUNB KPNA4 C11orf21 MED23 MED28 ASF1B SNORD34 KLF15 KLF10 SNORD104 EMP3 PTPN12 RPS9 ZNF770 KEAP1 TXNIP DHDDS NKIRAS2 C11orf65 BCL2L2 TRIP4 POLR3B
CENPC NAT14 DNAH14 ZFAND3 KLF1 EIF2B5 NSUN5P1 PPP2R1A UPF2 CDC42 NDST2 GALNT5 ZSWIM3 ZNF513 KIF20B SUPT3H UBXN10 MIR4441 SNX1 PCSK4 RWDD1 SYAP1 ANAPC5 DNAAF5 TAGLN2
HLCS PARPBP TPT1 ABHD17B ETV6 MORN1 CHTF8 IER2 RASSF4 ATAD3B ATP8A1 GNAI3 TNFAIP8 CR1L SEC24A FAM86B1 ARF1 CAPZA1 POLR2J2 EIF3J GTF3C2 FNBP1L CDC42EP4 BAGE LTN1
HINT3 LRRC61 RPS27 UGGT1 RMND1 SH2B3 ATXN7L2 NFKBIL1 HNRNPA1P10 ESYT1 PDLIM7 KLF3 SEC14L4 PFN1 MRPL49 FAM124B ZNF165 SOD3 UBA5 RPL18 WDR55 VIM SF3B4 SLC22A4 DOLK
LOC100506844 DGCR6L PRRC1 CPSF1 LYRM1 ERCC6 MIR3655 BRIX1 CCDC71L TRUB1 RCHY1 GNAQ KLK1 NUDT3 SNHG5 SNAR-A8 MIR17 AKR1C1 MIR3189 LOC100133315 MSTO1 TRA2A USF2 KDM3A GATA1
THNSL1 HILPDA ZNF44 HNRNPR ANXA4 ZNF786 SMG7-AS1 SEPTIN7P2 BRPF3 DDX59 POP4 TJP1 PREPL C11orf71 TRDMT1 TTC4 LAPTM4B MTERF4 C2orf42 SEC62 TEX10 FIZ1 BET1L ZNF655 TCF12
ADTRP DCAF10 UBE2M CHAC2 WDR12 MPHOSPH10 CLDN14 JPT1 DDX42 MICU1 BBLN DDIT4 CNOT6L SKIC8 NAA50 FIBP IL40 NECAP2 MYL12B AGL ZCCHC17 CEP350 H3C13 RCSD1 GRB10
MIR3188 ACTR3B TICRR USP47 ADAT1 SLC25A36 IGFLR1 GALC RAB5A PPP4R3B TIGD6 TMEM39A ELOVL5 RAB40C SH3BP5L TCN1 RNPS1 MED29 ZNF460 FBXO22 LIPT1 ALDH3B1 TXN TANGO6 PSMC6
NDUFS3 INTS6 AP4B1 ADAMTS3 CCT6A IL18RAP PCBD2 RNF185 YWHAH-AS1 OPN1SW DYNC1LI1 HNRNPL RAB21 BICD2 HES1 CDK12 LOC256880 PPIL3 SELENOI IDI1 GAS5 PTP4A2 ATG4D NSUN5P2 COMMD4
SYCE2 CITED2 FEN1 ANAPC10 THAP7 INIP SIN3A FUT1 DLG2 STEAP3 S100A13 SLC60A2 TIMM9 RNF19A MTIF2 ERCC6L2 DAAM1 ZNF184 TAF9 LOC150776 PSMB1 POLA2 WDR81 USP48 RARS1
RANBP2 PAPOLA WBP4 THRAP3 MACROH2A1 ABT1 LOC648691 RGPD6 KMT5A IDE SDHAF4 PCGF2 YPEL5 CYB561A3 RPL10A ZSCAN9 SLBP SNHG6 SNORA64 RBM12 SNORD73A FLVCR1 CALU PMS2P2 DHPS
CEP95 TNFRSF1B ABCC5 BTG1 TYW3 TIGAR CTPS1 PSMD3 TMEM217 PRADC1 EARS2 COTL1 HMG20B SPEN MDN1 B3GALT4 SCFD1 RFWD3 B4GALT1 LRIF1 ENO1 FHL2 CYP3A5 POLR2G STAG2
MGAT2 ERN1 RPL23 MIR335 RPL37 NDEL1 CCDC59 TMPPE GABPA FLJ21408 PFDN2 C9orf78 ZNF565 RPL13A ATG5 LRCH3 COX7A2L UTP18 GAPDH NKAPD1 PTGES3 SERBP1 CAST LINC00339 FNBP4
SEC31A LOC100506548 COG5 ZCCHC24 SPC25 NAMPT DMXL2 MIR648 ZNF652 VPS9D1 RHOT2 RHBDD1 KIAA0825 CTR9 DDX12P SUGT1P1 GTF2IRD2 ZNF574 TRMT112 MIR3664 RCOR3 RRM2 SNORD50A WDR26 FBXW2
MEA1 PUS10 ADH5 TCTA MTRNR2L10 ZNF280A EIF1AD SUV39H2 NCR1 MTG2 MED16 SRF OBSL1 PHF1 KBTBD4 NANP VTI1A MIR215 SLC18B1 SMARCA2 H4C2 PIGL BAZ2A VPS33A MPDU1
SNORA50C METAP1D SPMIP6 MCEE TM2D2 MIR4766 CNST KDM4C IPO7 DIMT1 PGM2 ZFAS1 MATCAP2 BTF3L4 ID1 RPL9 SLC38A1 SPAG8 CTDSPL2 TRIM28 RPS12 KCNQ1OT1 CETN3 MGRN1 ATP5PD
TMEM250 SLC3A2 SRSF6 RHOT1 TDP2 FLVCR1-DT HNRNPA0 RAB2B RPS5 ITGB3BP SNORD101 MED17 JUN TDG ZYX RNU11 TMEM87A H2AC11 TOR1AIP1 MTRFR EZH1 CFAP298 WARS1 RAD51 DDX41
ZBTB7B DGCR8 ELP6 USP39 MAJIN LINC01558 MRPL51 ILRUN USP20 GMNN ENDOV SMC4 TMEM14C H2AC7 KIAA0319L H4C15 PPIB TOP1 RAB33B SETDB1 ITPRID2 COQ10B MIR3675 UBE3A UBAC2-AS1
PTOV1 PDCD7 GRPEL2 EIF1B TMEM267 WDR59 TMEM64 RIBC1 ZNF653 SRSF5 EIF4G2 KIR2DL1 UTP25 LILRA2 MIR4707 GPATCH11 NUSAP1 DYRK1B RBMXL1 TMEM259 RPL24 PROS1 SNHG20 PDGFB STAT6
BST2 EMD MIR1226 THSD1P1 EFCAB14 NDUFC2 ARHGAP11A POGLUT3 GSTCD LSM3 MAPK1 VHL SEPSECS LINC01547 CLPB TXLNA PYGO2 ATL2 SNORD83B ING2 FNBP1 SMA4 TMEM248 P2RX6 RPS10-NUDT3
MCCC2 INTS2 CA5BP1 LOC100507501 POLR3A TSACC ALDH16A1 RABIF SEH1L LEMD2 EZR YTHDF3 ZNF688 COPS7B RAD23B GGCT ATPSCKMT LETM2 ICAM5 PRXL2B PUSL1 ZNG1C CSTPP1 WDR7 MTF2
FDPS ABCA11P UBE2F-SCLY TBC1D19 ATP6V1G2 SWI5 ACTB PKN2 EEFSEC HPS6 MIR4258 CTU1 MIR3648-1 GNL3 AQP10 TXNL4B GIPR LOC643339 RPL27A ZNF692 ST6GALNAC4 UBE2D3 ZWINT ASXL2 MIR4736
RHOA TUBB4B C2CD5 HDAC11 GUSBP2 CCNK NOP16 SNORD38B AKIRIN2 SNORD35B PPIL1 EEF1AKMT1 POLE3 UBE2W COX6A1 ZNF697 ABCB10 SNX14 PSMD5 CCDC180 MAD2L1BP ACTG1 POM121C ZNF526 MDM2
CLPX RPL10 PAFAH2 HMGN4 RIOK2 EEF2 MRPL21 DDX1 INTS9 HMMR CREB3 COA5 PLEKHH3 ZNF764 H4C11 TSC22D4 MIR1205 SNORD27 ENO1-AS1 RNF121 FUBP1 ZNF623 ZNF611 RBM8A TENT2
MIR4638 PEX14 CLEC4M MIR1281 ZRANB2 HIBADH RFX3 BCL6 SGTA KIF18B DPAGT1 SMAD6 DVL2 RRAGC TXNDC9 NVL ZNF197 HAUS6 MIR4505 PTCD3 TNNC1 ACACA C10orf71 SNORD26 SDF2
SLC25A16 POLR2J3 TMBIM6 RPL7A STK17B POLG2 PSMD14 PLEKHA8 OXNAD1 NDE1 CAP1 SYF2 TMA16 PIGB SDF4 FOXP4 TOPORS MPC1 XYLB SNHG29 TOMM70 FAM216A CCN1 ESYT2 DDX18
CDK5RAP1 SNRPB MBTPS1 CCAR2 MDM4 VWA5A NDUFC1 GBA1LP BCLAF1 ZNF850 PARP1 RFX2 TMEM209 HNRNPH2 RBL1 LRP8 CFAP418 RBM42 LOC100294362 ATG10 HLTF ATP6V0A1 IQUB SNORD76 HMGXB3
NT5DC3 RTN3 DDX20 ATP5PF SNORD29 APOBEC3D MLLT10 ZNF414 IDH1 MYH10 TTI2 G0S2 POT1 H4C8 MOB1A VPS4A NCOR1 MIR3143 PRPSAP1 FPR3 SESN2 TOB2 RBM12B WASH3P APBB3
CDC14A TRNT1 NCAPG CTDP1 NR2C2 DLAT H3C1 NSMCE1 SOD1 OR51T1 TSPAN31 BSG PIM1 DDX46 SNRNP200 MBD4 ZNF83 TPRKB NUDT5 RPPH1 ZNF384 PPM1G BMS1 CTDSP1 INKA2
EDEM1 RBM26 LRRC24 CHCHD7 MRPL48 H2AX PIGV HDAC6 VPS26A TBX19 ADRM1 DCPH1 MKKS MIR130B COG8 OR2T1 MIR4257 HEATR6 KATNA1 ADAT2 PAK2 HNRNPDL MIR4453HG CCDC66 PABPC1
MTRNR2L8 SSB ATP6V1F ZNF717 IFI16 BRK1 HMOX2 BAGE5 NCOA4 SRSF4 BCAP29 PAF1 MIR142 BACC1 FOS FCHSD2 STXBP2 AP3B1 LSM14A THAP2 ARMC10 SEPTIN11 RFPL4B LINC00482 TUBA1B
ATP5MF-PTCD1 PRR12 DHRS3 SLC52A2 HSD17B7P2 MELTF PCID2 ZBTB44 THAP7-AS1 RMRP DELE1 GMEB2 SLC1A5 POR SRSF10 KLHL20 METTL14 LOC100129917 TMEM258 GTF2IRD2B PHF13 DCAF7 NIPA2 TMEM245 ALG10
FN3KRP CLCN6 CLTC MIR1292 GATD3 SMCR8 NMT1 PDE4A COX7C YWHAH MED10 SNORA57 RPL23AP53 SNORA52 FSCN1 AKAP8 RSU1 AP2B1 MACIR BCDIN3D ZNF276 CASP10 RPS3A RPL19 MARCHF3
SNORD60 SNX3 SERTAD1 CLIC4 DDAH2 P2RY11 ARRDC2 RNF32 OSCP1 DBT STARD4 GDF15 HIRA THG1L ANKRD28 RPAP1 CAPRIN1 MLLT6 AAGAB RHEB PARG SNORD31 RPL29 UBE2V2 SAMSN1
PTPN7 SZT2 UBE2Z S100A11 EIF4A2 PIH1D2 ARMC6 ACAD10 SUCO LONRF1 FBXL6 TYMS NUDT9 MIR3912 RPL21 SFT2D3 EEF1AKMT3 PEX12 HSD17B7 MXD1 DRAM2 DOCK11 SMC5 SNORA17A METTL25
B3GALT6 SLX1A-SULT1A3 SMG7 SLC39A3 CPPED1 IGHMBP2 TCEA1 WDR25 SEPTIN7P9 TIMM50 SRSF8 DNAJC27 GYPA NDUFB3 RO60 ADPRS PABPC4 YWHAZ SNORD68 PMS2P4 SLC25A33 TEFM MCM8 PTPN4 LSG1
PSMG1 U2AF1 USP53 MIR1908 ELP2 CENPF ACBD6 AP3S1 KRTAP2-4 ZNF672 PIGW SNRPD2 TRAF6 NFX1 HBS1L H2AC17 PEX1 GPD2 LEMD3 KLHDC3 SNAR-A3 HEXD CCNG2 MIR4754 RSRP1
SNORD25 ZZZ3 SNORA33 BRWD1 TSSK3 LOC100499484 TMED5 KLF6 TMEM168 HNRNPA3 MPC2 BRCA1 UBLCP1 ZNG1E ZNF3 MRPL16 SLC13A3 SFRP5 GDF2 AARS1 TRMU RAB5B C18orf32 INTS10 DIAPH1
ELOVL6 TNPO2 SMIM20 CLCN5 RPLP1 SLC14A1 PMM2 RPL14 TBC1D14 LOC100506801 NBPF11 HIRIP3 ADSL PKMYT1 C9orf43 MIR626 PRAME RESF1 SPN MARCHF7 PUS7 NR0B2 PTMA RAD23A GRAMD1C
MORF4L2 SETMAR DHX35 KAT7 LETM1 CDK13 EXOSC6 LOC100507250 LINC02897 FAM138D ZC3H10 RBM33 TMEM72-AS1 RUVBL2 DNAJB12 MYLIP LOC642236 FARSA SELENOT CLGN ARIH2OS SNORD65 PEF1 PSMA6 TMEM167A
LOC645513 H2BC5 ELOF1 PSMC4 MED20 EIF2D MIR19B1 DXO CCNDBP1 RPS17 NEU3 RBM7 CD46 ORC3 GSTA2 NISCH CUL4A TMEM135 RIC8A CEBPB HIGD2A ST7-AS1 SPCS2 SENP6 LOC728743
KIF13A TAX1BP1 TRPS1 SNORD35A MIR759 DDRGK1 GPR137 AJM1 BBS7 PSMG3 CEP85 YES1 INO80B-WBP1 LINC01465 ATIC BORCS7-ASMT KYAT3 ZNF189 KIAA1586 VWA8 POM121 PTRHD1 BOLA3 CCDC107 PDCD2
SRRM1 CAGE1 SNORD1C CRAMP1 MIRLET7I CCNC ARMC5 DUS4L H3C12 ZKSCAN5 MIR933 SLC35B2 GOSR2 FTO TTC9C MIR3651 RPL32 GCN1 ALKBH2 FAM86B2 RPS15 NUDCD1 HERPUD2 OSGEPL1 MARS1
H2AC21 YIPF1 FER SPATA2 TSFM RBM10 LINC01011 NSUN6 THBS3 LIAS DUS3L HMGB2 SFXN5 WTAP SLC25A4 NR1H3 ACOX1 POLM ANKIB1 SS18 BOLA2 FECH HNRNPK CEP68 ERCC3
PBLD RBBP4 STAT3 SND1 MAP4K1 BMS1P1 SFT2D1 KGD4 SRGN GPHRB KMT2E LYZL6 ZBTB45 IRF2BP1 SREBF2 SNHG9 STK3 CLSPN H1-4 PCBP2 MFAP3 ALKBH3 SAMD4A ORC4 CYP4F2
YME1L1 POLR2J RUMY4 OGA MIR659 UBE3B EYA3 STK26 TLE2 CYCS PDIK1L AP1G1 MRPL18 SNORA74B GYPE DMXL1 RARS2 MRPS34 ZNF678 PEX7 NCK1 APOE CFAP68 PRRT2 CDK17
BTBD1 BAG4 SFT2D2 LOC644961 ASH2L ADGRD1 RDH11 ZNG1F ZNF202 TIPARP SNORA71E KIAA1191 DNTTIP2 MIR4522 C10orf88 H2AC14 APOM ZNF800 MRPS16 SNRNP40 RICTOR CPSF7 PNPLA8 CRELD1 CCND2
SNRPC UHMK1 LAMTOR5 C8orf33 RBM48 LOC100507217 TCFL5 S100PBP IFT52 SEC14L1 USP3 ITFG2 SNORD77 CYP27B1 GADD45A MGAT1 TBC1D22B H6PD SPG21 DHRS11 QKI ARHGAP11B RAF1 VILL XPO1
IFT46 POC5 TPI1P2 CRTC1 MYO1C HSP90AB1 RPL3 UCA1 ECHDC1 H2BC12 ZNF451 GTF2H2 METTL18 P3H1 PTPA TMEM50A OGG1 SLC6A8 PDCL3 POLR1C NADK SNORD42A PLAG1 ZNF74 UCHL5
UQCC6 NAA38 UAP1 RPSA CDCA8 GPN1 FOSL1 STOML1 FRG1 VEZF1 VPS13B AURKAIP1 COX20 RAD17 LOC646862 NNMT GORAB CPSF2 POLR1H ATG7 ST7L ARL6IP4 CYTH1 DDIT3 AUP1
AKR7A2 LSM11 RNF168 PMF1-BGLAP VMA12 GTPBP10 EXOSC10 MRPL46 PEX3 KIF15 PCF11 C19orf73 IGF2BP1 SDHB WNT3 IL27RA INTS13 RSPRY1 H2BC20P USE1 NOCT DPH7 SUB1 KLC2 MTHFS
TRIR RBM45 MOB1B SCARNA16 WDR33 EPM2A EFTUD2 SETD9 PSMA2 RUMY1 PPWD1 LMTK2 MIR1539 NR1D1 APOBEC3C CRLF3 PRKAG1 SNAI3 RNF32-DT CASTOR2 YIPF2 ZNF792 CNOT8 GLUL SETX
UBL7 LPCAT3 MIDN MRPS11 UBE2D2 EIF3B PRPF4 PPP1R3E CNOT4 H2BC8 AIMP1 XIAP OCIAD1 AZI2 CD58 GEMIN8P4 TM9SF4 RSL1D1 UBP1 HIPK3 DGAT1 BTN1A1 LOC389906 TINF2 SYVN1
TTC1 WEE1 ZSCAN30 EEF1A1 CENPK SLC40A1 SYCP2L SLC2A4RG SNORA67 CCNJ NDUFAF1 MON1B VAPB SNORD110 MIR150 WSB1 SLC50A1 DDX27 KLLN H3P6 PRKAA1 H2AC19 INO80 ZNF691 TARS1
SON EPC2 MAPK1IP1L MIR196A1 LBR SNORA14B TRIM6-TRIM34 BAIAP2 STIL ZMPSTE24 LOC727710 PI4KAP2 ZNF613 ALG8 DHX15 CDC25C UBQLN4 TXN2 MBLAC1 H2AC13 KDM4D DPP9 MED13L PGBD4 VCL
ZHX1 SMARCA5 HERC1 HDLBP COX15 SELENOK MBD6 SRA1 RMI1 CXCL2 TSSC4 RINT1 LOC100289511 MYH7B THAP5 B3GNT8 NELFA C16orf95 SRRT SPAG9 NBN ZEB2 SBDSP1 SEC22C SNAR-B2
GNPAT RNU4ATAC KIF9 STOM ATP5MC1 DAGLB HEATR1 LARS1 ZNF195 CHMP1B ALKBH8 MIR4738 BCAS2 PRPF8 H1-10-AS1 ZNF718 GPR83 QPCTL SEC13 SMG5 GPR85 CCDC174 RIF1 INO80B SERHL2
ATRAID POP7 PPP2R5C PALB2 CASC3 SDHAF3 NAA15 TRAF3IP2-AS1 FGFR1OP2 GSTK1 SLC7A5P2 RPS24 RCC1 VEGFA OGFOD3 EMC7 INTS7 IFRD2 GGT3P CCDC8 SNAR-A7 NUP54 PGBD2 ANPEP NOTCH2
RUMY2 SLC20A1 CYP51A1 YTHDF1 H1-2 XRN1 AKT2 EFR3A MSL2 STK4 TRAPPC11 MIS18A RSRC1 LPXN SOS1 SNORA71D RPIA TTC31 ZBTB4 AGO3 NSD3 POLH SPRR2A SCLT1 UBE2Q1
TREML2 TMEM144 ANXA2R YIPF3 GNPDA1 ZCRB1 ARGFXP2 MKRN3 LNP1 SDHAP2 GOLGA1 LCMT2 STX10 LARP1B PPP1CC SCAND1 PRKRA CCT2 OSBPL3 THOC1 SETD1A AMZ2P1 CDNF TMEM38A KCNK1
PKD1L2 TPR CMC2 POMK BLVRB MVD WDR1 SLC39A6 TSPAN32 AIMP2 RPS10 FDXR CBFB LOC441204 B3GALNT2 GART TM4SF19 TERF2IP PTGR2 HUWE1 BMS1P4 PPHLN1 NSL1 WDR36 TMEM79
PEX13 ARID1A C1RL SLC30A6 ZNF714 ZNF595 SNORD36C CNPY2 TFRC FAM138E HMGB1 E2F3 H2AZ2 RPL36A-HNRNPH2 LAPTM4A TRAF4 SMIM7 MAP2K1 POFUT4 ECI1 COQ7 FAM227B ZNF181 ICE1 NCBP1
SDHD ACTL6A TSC22D2 ARID1B ZC3H7A H2AC12 SMIM15 UBE2N IREB2 APOBEC3G ZDHHC4 RBBP6 TRIM16L ANKRD13D GANAB SLC35E2B CCDC97 PPM1D UROD ZNF706 MSTO2P MIR3184 BRCA2 NBPF1 GSS
SSBP2 RPL23A RBM28 DRC8 EIF3L ANTKMT IFNAR1 NUDT19 TAMM41 METTL2A SELENOH ZSCAN25 TAF15 CELA2A PSAP KRR1 YJU2 NDUFB2 GHITM SNAR-A10 RPAP3 STT3B PKP3 LOC440600 MTRES1
RIC1 AXL WDR70 ANKRD45 BCAT1 RPL28 TADA2A RBM26-AS1 MTX2 ZBTB6 TMEM138 GTF2B ENKUR TOR1A POLR2J4 CKS1B ATF2 CRPPA C5orf22 NDUFA12 RIMBP3B COMMD10 OTUD5 ATXN7L3B MYBPHL
TRIM41 MBD3 AKT1S1 TKT SNHG7 SNORA78 TXNDC11 MIR301B TNNI3 CDCA7 ZMIZ1 UTP4 MSRB1 SQSTM1 RPL32P3 ADD1 SNORD42B MBTD1 EP400P1 NT5C2 SLC10A4 DHX9 NUCLEOLIN PRR11 ZBTB7A
APLP2 RPLP0 IWS1 TGFB1 CDC26 EIF3M NOL11 NFYC RABGEF1 FADS1 ELK4 MIR4280 ERCC1 PLAU CSF3 LOC728613 PLAGL2 PRPF38B H2BC21 CDPF1 PPBPP2 NXF1 SPDYC MGAT4B RPS19
PHRF1 KISS1R SLC7A11 SLC5A11 WDPCP ASAH2B MIR19A MTX1 MS4A3 MIR4792 CCDC137 RRAGA AIFM1 COA6 TACO1 NFKBIA LYL1 THRB RBM4 NIPSNAP3A HAUS4 SAYSD1 SSX2IP ZNF556 CDK4
USP6NL COX5B MIR181A2HG TSNAXIP1 MRPS23 CCM2 H2AC8 CCNT1 CFAP119 LOC100288842 SMIM12 ATG12 TUBA1C GPS2 AHI1-DT GSTO1 MAP3K7 CEP164 RPS28 ISG20 BAZ1B MIR223 SLC6A19 SLX1B-SULT1A4 TRAF7
C6orf120 HMGCL GNB1L SUGP2 AIRIM DNAJB4 OTUD6B LATS1 PPP4R3A MRPS18C DDX3X ERF WDR27 GLA IPO4 OXLD1 MIR320A DCAF17 HEXIM1 RPL26 MIR611 ZNF621 FAU PLRG1 RHOBTB3
DBI CPAP RAD9B CSNK1G3 MIR632 ARL5A KRIT1 FZD1 CRNDE CHP2 PHF12 TACC3 TARDBP PRCP DPP8 MAGEA6 DHX8 KATNBL1

Gene set: CEBPD_K562_hg19_1
